Organism: Homo sapiens
Source: Probes & Drugs

Targets (6):
- HTT (huntingtin): biochemical pActivity 5.3
- LMNA (lamin A/C): biochemical pActivity 6.95
- NOS2 (nitric oxide synthase 2): antagonist
- PTGS2 (prostaglandin-endoperoxide synthase 2): inhibitor
- RORC (RAR related orphan receptor C): biochemical pActivity 6.25
- FFP: biochemical pActivity 6.15

Compound: DIPYRITHIONE
